Organism: Sus scrofa
Source: Gene Ontology annotations
Aspect: biological process
Evidence codes: ISS sequence or structural similarity

Genes annotated directly (1):
- WT1 (WT1 transcription factor): involved in, ISS

GO term: negative regulation of metanephric glomerular mesangial cell proliferation
Any process that decreases the frequency, rate or extent of metanephric glomerular mesangial cell proliferation.
Identifier: GO:0072302
Parent terms: is a negative regulation of glomerular mesangial cell proliferation; is a regulation of metanephric glomerular mesangial cell proliferation
Regulates: negatively regulates metanephric glomerular mesangial cell proliferation involved in metanephros development
